Organism: Homo sapiens
Source: MSigDB 2026.2.Hs, GO molecular function

Members (11):
VTN ITGA10 ITGA9 PLAUR ITGA2 ITGA11 EMILIN1 SVEP1 ITGA1 ITGB1 MADCAM1

Gene list: GOMF_CELL_MATRIX_ADHESION_MEDIATOR_ACTIVITY
cell-matrix adhesion mediator activity
Exact source: GO:0098634
